MP_ABNORMAL_MIDDLE_EAR_GOBLET_CELL_MORPHOLOGY
Mus musculus, MSigDB 2026.2.Mm, Mammalian Phenotype Ontology

any structural anomaly of the mucin secreting cells located in the middle ear epithelium

Exact source: MP:0020901

Members (5):
Chd7, Enpp1, Eya4, Lmna, Tgif1
